Relations of Homo sapiens NR1H3 in MSigDB transcription factor motif sets, through Pathway Commons

NR1H3 controls expression of ABCA1 [PMID 10858438, 12359143, 12595494, 19710929, 23732298]; ABCG1 [PMID 9034316, 10639163, 11072082, 11162488, 11500512, 15210959 and 9 more]; ACACA [PMID 30003287]; ACSL3; ACTA1; ACY1; ADAM17; ADAMTS4; AMD1; APOC1 [PMID 12032151]; ASIC1; ASIC2; AZI2; BCL3; BLVRB; BZW1; C1QC; CCDC9B; CCNI; CDC73; CHCHD1; CIC; COL11A2; COL16A1; CTCF.
NR1H3 controls expression of CYB5R4; DCUN1D3; DRD1; DTX3; ELAVL3; ETV4; ETV6; FAM193A; FKBP2; FOXD3; FOXP1; FOXP2; FRMD5; GJD2; GLI1; GNB2; GNRHR2; GREM1; HAS2; HDAC4; HEPACAM; HIC1; HPCAL4; IKZF2; JADE2.
NR1H3 controls expression of JARID2; KCNQ1DN; KDM2A; KDM6A; LIN28A; LPCAT3; LRP3; MAFB; MAP2K7; MAPKAPK3; MEF2C; MID1IP1; MITF; MRI1; MSANTD2; MSI1; NACC1; NALF2; NDUFS2; NELL2; NFKBIA; NKAIN3; NKX2-1; NR2E1; NR5A1.
NR1H3 controls expression of NR5A2; NRG1; NUAK1; OAZ2; OTX1; PCSK1N; PEX11B; PHOX2A; PIAS1; PLAG1; PODXL2; POLA1; PPARD; PPP4R3A; PPP4R3B; PRDM12; PRKCG; PRMT3; PRMT8; PRR11; PTK7; PTMS; PUM2; RARA; RARG.
NR1H3 controls expression of RASL11B; RB1CC1; RBFOX1; RINT1; RNF145; RNF213; RTL9; SALL2; SDCCAG8; SGK1; SKA2; SLC2A4; SLC38A6; SND1; SPATA32; SPOP; SPRY2; SPTBN4; STAC2; STAG2; SULF1; SYT3; TAF11; TAOK1; TAOK2.
NR1H3 controls expression of TFEB; TMPO; TP53INP2; TTC9C; YWHAZ; ZFHX3; ZNF513.
NR1H3 has its expression controlled by CEBPD; GTF2A1; GTF2A2; HNF4A; MAZ; MYOD1; NF1; PPARA [PMID 12595494]; SPI1; TCF3.